# Depression, Neurotic

Organism: Homo sapiens
Source: DisGeNET, all sources
Class: Mental or Behavioral Dysfunction

Score 0.3 or more (41):
ADORA2A ALB BDNF CNR2 CRH CSF3 DRD5 ACSL4 FGF2 FGFR1 FTH1 FTL GLO1 GNB1 NR3C1 GSK3A GSK3B HTR7 IFNA2 IL6 KCNK2 MIF MTHFR NOS1 NPY
NPY1R POMC PON1 RELN PTGS2 S100A10 SELP SLC6A4 SNAP25 SOD1 TG CADM1 DISC1 GHRL DIXDC1 TPH2

UMLS: C0282126
